collagen type XIX trimer
Canis lupus familiaris, Gene Ontology annotations

A collagen homotrimer made of three alpha1(XIX) collagen chains, each presenting interrupted triple helical collagen domains. Localizes to basement membrane ECMs, not known to associate with any fibrillar collagens that are predominantly found in the interstitial extracellular matrix.

Identifier: GO:1990318
Parent terms: is a collagen trimer; is a extracellular protein-containing complex; part of collagenous component of basement membrane
Aspect: cellular component
Evidence codes: IEA electronic annotation

Genes annotated directly (1):
- COL19A1 (collagen type XIX alpha 1 chain): part of, IEA
